# histone H3K36 demethylase activity

Organism: Gallus gallus
Source: Gene Ontology annotations
Aspect: molecular function
Evidence codes: IBA biological aspect of ancestor; IEA electronic annotation; ISS sequence or structural similarity

Catalysis of the removal of a methyl group from a modified lysine residue at position 36 of the histone H3 protein. This is a dioxygenase reaction that is dependent on Fe(II) and 2-oxoglutarate.

Genes annotated directly (4):
- RIOX1 (ribosomal oxygenase 1): enables, IBA; IEA; ISS
- KDM4B (lysine demethylase 4B): enables, IEA
- MINA (MYC induced nuclear antigen): enables, IBA
- KDM7A (lysine demethylase 7A): enables, IEA

Genes annotated directly: enables, IBA; IEA (5):
KDM2A, KDM2B, KDM4A, KDM4C, KDM8

Identifier: GO:0051864
Synonyms: [histone-H3]-lysine-36 demethylase activity; histone demethylase activity (H3-K36 specific); histone H3-K36 demethylase activity; histone H3-lysine-36 demethylase activity; histone H3-methyl-lysine-36 demethylase activity; histone-lysine (H3-K36) demethylase activity
Parent terms: is a 2-oxoglutarate-dependent dioxygenase activity; is a histone H3 demethylase activity
Child terms with annotated genes: histone H3K36me/H3K36me2 demethylase activity (3); histone H3K36me2/H3K36me3 demethylase activity (1)
